Compound: PD228930
Species: Homo sapiens
Database: Probes & Drugs

Targets (4):
- L3MBTL1 (L3MBTL histone methyl-lysine binding protein 1): biochemical pActivity 4.45
- RORC (RAR related orphan receptor C): biochemical pActivity 5.5
- SMN1 (survival of motor neuron 1, telomeric): biochemical pActivity 4.45
- TSHR (thyroid stimulating hormone receptor): biochemical pActivity 4.6
